# PMC12103066-FEBS-292-2688-s001.pdf-16-ENSG00000084093_REST

Organism: Homo sapiens
Source: Harmonizome dataset Rummagene Transcription Factor Associations 2026
Set type: transcription factor
Association: gene-transcription factor associations from automated text-mining of biomedical literature
Measurement: association by text-mining

Genes (31):
AIP, ARHGAP18, ARHGDIB, BID, CLCN4, DHTKD1, DOT1L, FAM91A1, GDI1, GLRX3, GMIP, GPN2, KRT7, MCM4, MTX2, NCOA2, NUTF2, ODC1, PBDC1, PIGG, PTPN2, RARS1, RIC8B, RNF111, SPAG7,
TIMM13, TOMM5, TTC7A, UBLCP1, ZKSCAN5, ZMPSTE24

Study: PMC12103066
